Gene list: Inflammatory Response (GO:0006954)
Species: Homo sapiens
Database: Enrichr library GO Biological Process 2026
Set type: genes annotated to a Gene Ontology biological process
Resource: http://www.geneontology.org/

Genes (298):
ABCF1, ACKR1, ADAM8, ADCY1, ADCY8, ADGRE5, ADM, ADORA1, ADORA2A, ADORA3, AFAP1L2, AGER, AGR2, AGTR1, AGTR2, AIF1, AIM2, ALOX15, ANXA1, AOC3, APIP, APOL3, AZU1, BDKRB2, BIRC2,
BIRC3, BLNK, BMP2, C3AR1, C5, C5AR1, C5AR2, CAMP, CARD18, CARD8, CASP1, CASP3, CASP4, CASP6, CASP7, CASP8, CCL1, CCL11, CCL13, CCL14, CCL15, CCL16, CCL18, CCL19, CCL2,
CCL20, CCL21, CCL22, CCL23, CCL24, CCL25, CCL26, CCL27, CCL28, CCL3, CCL3L1, CCL4, CCL4L1, CCL5, CCL7, CCL8, CCR1, CCR2, CCR3, CCR4, CCR5, CCR7, CCRL2, CD36, CD40,
CD40LG, CD44, CEBPB, CELA1, CFH, CHI3L1, CHST2, CHUK, CMKLR1, CRP, CSF1R, CX3CL1, CXCL1, CXCL10, CXCL11, CXCL13, CXCL2, CXCL5, CXCL6, CXCL8, CXCL9, CXCR2, CXCR4, CYBA, CYBB,
DHX9, DPP9, ELANE, ELF3, EPX, F11R, F2R, FCGR2B, FOLR2, FOS, FPR1, FPR2, FPR3, FUT7, GATA3, GGT5, GPR32, GPR33, GPR68, GSDMA, GSDMB, GSDMC, GSDMD, GSDME, GZMA,
GZMB, HBA1, HBB, HDAC4, HDAC5, HDAC9, HMGB1, HNRNPA0, HP, HPSE, HRH1, HSPG2, HYAL1, HYAL3, IFI27, IFNA2, IFNG, IKBKB, IKBKG, IL10RB, IL13, IL17A, IL17C, IL17D, IL18,
IL18RAP, IL1A, IL1B, IL1RAP, IL1RN, IL20RA, IL22, IL26, IL33, IL33R, IL36A, IL36B, IL36G, IL36RN, IL37, IL38, IL4, IL5, IL6, IL6R, IL6ST, IL9, IRAK2, ITCH, ITGAL,
ITGB2, KDM4D, KIT, KLRG1, KRT16, LAT, LGALS9, LIAS, LOXL3, LTB4R, LY75, LYN, LYZ, MAP3K20, MAP3K7, MAPK9, MAPKAPK2, MEFV, MFHAS1, MGLL, MMP25, NAIP, NAMPT, NCR3, NFAM1,
NFATC3, NFATC4, NFKB1, NFX1, NINJ1, NLRC4, NLRP1, NLRP3, NLRP6, NLRP9, NOD1, NOS2, NOX1, NOX4, NRROS, ODAM, ORM1, PARP4, PF4, PF4V1, PIK3CD, PIK3CG, PJA2, PLA2G2D, PLA2G2E,
PLA2G4B, PLA2G4C, PPBP, PRDX5, PROK2, PTAFR, PTGDR, PTGER1, PTGER2, PTGER3, PTGER4, PTGFR, PTGIR, PTX3, PXK, PYCARD, RAC1, REL, RELA, RELB, RIPK1, RIPK2, S100A12, S100A8, S100A9,
S1PR3, SCG2, SCUBE1, SELE, SERPINA3, SIGLEC1, SLC11A1, SPINK7, STAT3, TAB2, TAC1, TAC4, TACR1, TBK1, TBXA2R, THBS1, TLR1, TLR10, TLR2, TLR3, TLR4, TLR5, TLR6, TMIGD3, TNF,
TNFAIP6, TNFRSF1A, TNFRSF1B, TNFRSF4, TNFSF4, TRADD, TRAF2, TRAF3IP2, TRAF5, TREM2, TRIM14, TRIM21, TSPAN18, TUSC2, TXNIP, USP14, VCAM1, VNN1, WNT5A, XCL1, XCL2, XCR1, ZBP1
